Organism: Homo sapiens
Source: GeneSigDB
Tissue: Breast
Study organism: Human
Platform: affy_U133A
Source paper: PMID 15721472, 76genes1

Genes (69):
EEF1A2, AC024270.1, CCNE2, ZFP36L2, POLQ, PPP1CC, TNFSF13, RFX7, ABLIM1, NEURL1, TNFSF10, PHF11, ZNF362, PARP4P2, DUSP4, ACOT11, ZCCHC8, SLC35A1, ACACB, GTSE1, OR12D2, MMP23B, FUT5, METTL25B, KPNA2,
UCKL1, SUPT16H, TACC2, C3, ORC3, CEP57, CAPN2, AL137162.1, LST1, BCL2L14, COL2A1, MAP4, GOLM1, IL18, ZSWIM8, EIF4EBP3, PSMC2, PGAP6, BICD1, H4C8, CD44, CLN8, ARHGDIB, CNKSR1, CBX3,
GABRQ, MYRF, MYH2, GFOD2, GAS2, ETV2, ATAD2, ANAPC15, FKBP2, TESPA1, CENPU, AC139099.1, SMC4, FEN1, NCAPG2, PLK1, NEFL, YIF1A, AP2A2

Signature: Breast_Wang05_76genes_ER
Table 3 The 76 genes signative both  for ER-positive  ER-negative group
